Organism: Danio rerio
Source: FishEnrichr library Phenotype GeneRIF Predicted zscore
Set type: genes predicted for the term from their co-expression with genes already linked to it

Genes (80):
dkk3a, asic2, fgf5, atp6v1ab, zic1, kctd12.1, spon1b, zic2a, flot1a, cers1, camk1gb, lgr4, sim1a, sema6a, adcyap1b, lingo1b, ntrk2b, prox1a, adcy1a, gpia, galr2b, ifng1r, slit1a, snap25a, npas4a,
aicda, fgf1a, med10, kidins220b, olfm1b, kcnip3b, hsp90aa1.2, zic3, lhx9, gbp4, ctnnb1, gpr151, apc, gnb5b, rac3b, agrn, appb, lurap1, lhx2b, pth4, znf219, kif1b, slit2, tcf7l2, elmo1,
celf2, onecut1, olfm1a, tgfbi, nr5a1a, foxo6a, plxna3, atp6v1aa, tnni1a, msi2b, stmn4, fscn1a, cdk5r1b, l1camb, nod2, bhlhe41, sult4a1, gabrb2a, irx1b, siah2l, nr4a3, rxfp1, pcdh15a, ndr2, hsp70.3,
sox17, clstn1, per2, nsfa, atp6ap2

Gene list: retrograde axonal transport
